# AUAAAUA

Organism: Mus musculus
Source: miEAA, miRBase Seed family mature

microRNAs (1):
- mmu-miR-466l-3p
